Set: lymphatic
Species: Homo sapiens
Database: Harmonizome dataset GeneRIF Biological Term Annotations
Set type: biological term
Association: gene-biological term associations from literature-supported statements describing functions of genes
Measurement: association by literature curation

Genes (246):
GJB2, F3, PTPN14, ALDH3A1, TLR9, PECAM1, COL7A1, HOMER1, APC, MIR146A, NOS3, PARP1, SPP1, PTCH1, ADIPOQ, FLT1, CEACAM1, LEP, LCP1, CDC42, FXYD3, MUC1, BCL2, MET, ACKR2,
BCR, CCL21, ZAP70, UTS2, ITGA1, ACHE, CEBPD, MAPK3, CASP3, ADM, HTRA3, IL33, VEGFC, IDO1, MAPK8, KISS1, KRT20, STAT3, ITGAV, TLR2, ROBO4, CD44, IL7, RHOA, MMP9,
CXADR, CCR9, KDR, ATAD2, LPAR3, MIR375, KRT6A, BRCA1, MAPK1, CLEC4M, MIR155, LGALS8, PROM1, CD151, RASA1, TLR1, CD34, PLAU, MMP7, FOS, DPP4, LLGL2, ROCK1, SFN, SPNS2,
ITGA5, ERBB2, ING4, EDN1, ITGAM, PTGER2, JAM3, DCN, TFPI, DNMT3B, IL4, DEFB103B, ECM1, TERT, NFKB1, WWC1, FHIT, ITGA2, PGR, LPAR1, STAB1, MPO, ENG, RCN1, SNAI2,
AOC3, TMSB10, KRAS, IL3, ESR2, HIF1A, CCND1, CCR7, FHL2, SLAMF1, MUC6, NOS2, HMGB1, PTGER4, DAB2IP, PDGFRB, PROX1, ICAM1, GSTM1, PPFIBP1, NME1, SLC2A1, P4HA2, ESM1, MUC5AC,
ACVRL1, LAMC2, CNTN1, BIRC5, CADM1, EGFR, CCL27, GMNN, CD9, ITGB1, EFNB2, PRKCZ, ANXA1, RAB25, MUC4, MSLN, MKI67, CD1A, HAX1, EZR, VEGFD, TEK, KRT18, ACKR3, TSHR,
AKT1, S100P, LTBP1, IGF1, ITGA9, VEGFA, FLT4, PDGFRA, VIM, NR2F2, AGO1, MMP3, SIX1, CCR6, RELA, ANGPT2, ROBO1, NTN4, STAB2, CTSB, CNN1, ESR1, MSH2, PARK7, JAM2,
HMOX1, WT1, CXCR4, GSTM3, PTP4A3, SLIT2, MAF, HPSE, CXCL12, EPHB4, MIR221, HOXD8, IL24, ITGB2, GATA2, HSPD1, CDH1, PRDX4, ELF1, TNFRSF9, MIR124-3, POU2F1, TPX2, NTRK2, APOM,
LYVE1, TGFBI, PTGS2, S100A11, TGFB1, TYMS, MSR1, FBN1, TLR4, MMP2, SOX2, MST1R, MIR335, HGF, TBL1XR1, ABL1, HSP90AB1, ERCC1, SHH, MRC1, KRT5, CD99, ID2, CDKN1C, CX3CL1,
ADGRG3, MUC2, STMN1, PDGFB, IL6, AQP5, NR1H4, SCGB3A1, SEMA4C, MLH1, GLI1, ANGPT1, CD274, CDH17, F11R, KIF2C, FOXC2, PDPN, MMP14, MIR31, MMP1
